increased cellular fructose 1,6-bisphosphate level
Schizosaccharomyces pombe, PomBase single-locus phenotype annotations

A cell phenotype observed in the vegetative growth phase of the life cycle in which the amount of fructose 1,6-bisphosphate measured in a cell is higher than normal.

Identifier: FYPO:0007367
Synonyms: increased cellular D-fructose 1,6-bisphosphate level; increased cellular fructose 1,6-bisphosphate level during vegetative growth
Parent terms: is a increased level of substance in cell during vegetative growth

Genes whose perturbation gives this phenotype (2):
- fba1 (fructose-bisphosphate aldolase Fba1): fba1+ (wild_type, Knockdown, Enzyme assay data) PMID:39378339
- pyk1 (pyruvate kinase): pyk1-T343A (amino_acid_mutation, Not assayed or wild type, Substance quantification) PMID:32319721
